Organism: Homo sapiens
Source: Enrichr library DisGeNET
Set type: genes associated with a disease
Resource: https://www.disgenet.org

Genes (516):
SEPTIN3, AANAT, ABCB1, ABCC1, ABI3BP, ACE, ACP1, ACSL4, ACSM1, ADAMTS16, ADAMTS6, ADAR, ADARB1, ADCY5, ADCY7, ADCYAP1R1, ADORA2A, ADRA1A, ADRA2A, ADRB1, AKAP8, ALB, AMACR, ANK3, ANKK1,
ANKRD19P, ANKRD27, ANO8, ANPEP, APAF1, APBB2, APOE, APP, APRT, ARHGAP8, ARRB1, ARSA, ARTN, AS3MT, ATP5MK, ATP6V1B2, ATP7B, AUTS2, AVP, BAZ1A, BCAR3, BCL2, BCL9, BCR, BDKRB2,
BDNF, BICC1, BMP1, BMP5, BMP7, BORCS7-ASMT, BP2, C1QL1, CACNA1C, CACNA2D1, CACNB2, CADM1, CAMK2A, CAT, CBLIF, CBX5, CC2D1A, CCKAR, CCL2, CCL24, CCND1, CD34, CD9, CDH7, CDK5,
CDKN2A, CDKN2B-AS1, CHP1, CHRFAM7A, CHRM2, CHRM3, CHRNA4, CHRNA7, CIT, CLOCK, CLSTN2, CMYA5, CNNM2, CNP, CNR1, CNR2, CNTN5, CNTNAP2, COMT, CREB1, CREM, CRH, CRHBP, CRHR1, CRHR2,
CRP, CRTAP, CRY1, CSE1L, CSF2, CSF2RB, CSF3, CSMD1, CSTF3, CTLA4, CTNND2, CUX1, CXCL10, CYP2C19, CYP2C9, CYP2D6, CYREN, DAOA, DBH, DCANP1, DCC, DCLK2, DDC, DDIT4, DEAF1,
DEFA1, DEFA1B, DEFB1, DGKH, DISC1, DISC2, DIXDC1, DLG2, DLG3, DLG4, DNAH8, DPP10, DRD1, DRD2, DRD3, DRD4, DRD5, DSCAM, DST, DTNBP1, DUSP1, ECT, EDEM1, EGF, EGFR,
EHD3, EIF4B, EIF5B, ELK3, EMP1, ENOX1, ENPEP, EPHB1, ERBB3, ESR1, ESR2, F2R, FAAH, FAT1, FGF13, FGF2, FGFR1, FHIT, FKBP4, FKBP5, FMR1, FOS, FOXD3, FOXP2, FREM3,
FTH1, FTL, FTO, FYB1, GABBR1, GABBR2, GABRA3, GAD1, GAD2, GAL, GALR2, GCH1, GCHFR, GDE1, GDNF, GFAP, GHRL, GJA1, GLO1, GLRA3, GLT8D1, GLUL, GMIP, GNB1, GNB1L,
GNB3, GNL3, GPM6A, GRIA1, GRIA2, GRIA4, GRIK4, GRIN2B, GRK2, GRM1, GRM5, GRM7, GRM8, GSK3A, GSK3B, HAP1, HCLS1, HCRT, HDAC5, HDAC9, HECTD4, HIF1A, HLF, HOMER1, HP,
HPSE, HSP90AA1, HSPA12A, HSPA1A, HSPA1B, HSPA1L, HSPA4, HTR1A, HTR1B, HTR2A, HTR2C, HTR3A, HTR3B, HTR4, HTR5A, HTR7, HTT, IFNA1, IFNA2, IFNG, IGFBP2, IKBKE, IL10, IL11, IL19,
IL1A, IL1B, IL20, IL24, IL2RA, IL2RB, IL6, INS, IRF7, ISG20, ITGA11, ITGB5, ITIH1, ITIH3, KALRN, KCNK2, KDR, KHSRP, KL, KMO, KPNA3, KRABD3, KSR2, KYAT3, LAMC2,
LDHA, LHPP, LINC01592, LINC02210-CRHR1, LINC02901, LMX1B, LRFN5, LRP1, LRP8, LSAMP, LTA, M6PR, MAOA, MAOB, MAP2, MAP2K1, MAPK3, MCTP2, MDGA1, MDM4, MECP2, MED12, MET, METTL3, MIF,
MIR1202, MIR137HG, MIR30E, MIR34B, MMP8, MORC1, MPO, MRPL48, MSH3, MTERF4, MTHFR, MTMR12, MTOR, MUC5B, MYO10, MYT1L, NANOS3, NCAM1, NCAN, NDUFV1, NDUFV2, NEFL, NEK4, NELL1, NEXMIF,
NGF, NGFR, NLK, NOS1, NOS3, NPAS2, NPAS3, NPY, NPY1R, NPY2R, NR3C1, NR3C2, NR4A2, NRG1, NRGN, NRSN1, NT5C2, NTF3, NTM, NTRK2, NTRK3, NTSR1, NUP98, NVL, OAS2,
OPRM1, OR10A4, OR2T12, ORAI1, OXT, OXTR, P2RX7, PARP15, PAWR, PBRM1, PCLO, PCNT, PDE11A, PDE4A, PDE4B, PDE9A, PDIA3, PDLIM5, PDYN, PDZD2, PEA15, PEBP1, PER1, PER3, PFKFB3,
PHF21B, PINK1, PKLR, PLCB1, PLCB4, PLG, POMC, PON1, POU3F1, PPP1R1B, PPP1R9B, PPP4R3A, PRB1, PRIMA1, PRKCB, PROK2, PROKR2, PROM1, PRR5-ARHGAP8, PSIP1, PSMB4, PTGS2, PTPRR, PTX3, QKI,
RAC1, RAPGEF5, RAPH1, RARRES2, RBFOX3, REEP5, RELN, REM1, REN, RERE, REV1, RFESD, RGS4, RNF41, RORA, RPRD2, S100A10, S100B, SAT1, SCZD12, SEC24C, SELP, SEMA3A, SERPINE1, SGK1,
SGSM3, SIGLEC7, SIGMAR1, SIRT1, SLC17A6, SLC18A2, SLC1A1, SLC1A2, SLC1A3, SLC1A6, SLC22A16, SLC2A1, SLC38A7, SLC5A7, SLC6A13, SLC6A15, SLC6A2, SLC6A3, SLC6A4, SLC9A9, SLCO6A1, SLIT3, SNAP25, SNED1, SOD1,
SOX9, SP4, SPCS1, SPSB4, SRRT, SSPN, SST, SSTR5, STAR, STMN2, SYNE1, TAL1, TBC1D9, TBX21, TCF4, TDO2, TEF, TENM4, TERC, TERT, TESC, TFAP2D, TFCP2, TH, THOP1,
TLR7, TMED2, TMEM150B, TNF, TNFRSF1B, TNFSF12, TNFSF12-TNFSF13, TOMM40, TPH1, TPH2, TPPP, TRH, TRIM26, TRIO, TRPC7, TSNAX, TSNAX-DISC1, TSPO, TXNDC9, TYK2, UCN, UCN3, UNC13D, VAMP2, VDR,
VEGFA, VGF, VIP, VLDLR, WASF2, WASF3, WDR26, WFS1, WWC1, XBP1, YWHAE, ZBTB16, ZBTB20, ZHX3, ZNF804A, ZSCAN31

Gene list: Unipolar Depression
